# NOD2

Organism: Homo sapiens
Source: Enrichr library Transcription Factor PPIs
Set type: proteins that physically interact with the named protein or belong to its complex

Genes (45):
AAMP, ACAP1, ATG16L1, BID, BIRC2, BIRC3, CARD8, CARD9, CASP1, CASP12, CASP4, COPS6, DUOX2, ERBIN, FIS1, GALNT2, HNRNPA1, HSP90AB1, IKBKG, KAT5, MAP3K14, MAP3K7, MAPK14, NDUFA13, NLRC4,
NLRP1, NLRP3, OAS2, PPP2R5E, RAC1, RBCK1, RIPK1, RIPK2, RNF31, SHARPIN, SOCS3, SQSTM1, SUGT1, TLE1, TRAF4, TRAF6, TRIM27, UBC, VIM, XIAP
